# natural killer cell proliferation

Organism: Mus musculus
Source: miEAA, miRPathDB GO Biological process mature

microRNAs (6):
mmu-miR-148a-3p mmu-miR-148b-3p mmu-miR-152-3p mmu-miR-1960 mmu-miR-378a-3p mmu-miR-509-5p
